Stomach Male 40-49
Homo sapiens, Enrichr library GTEx Tissues V8 2023

Set type: genes expressed above or below average in a tissue or tissue sample
Resource: https://gtexportal.org/home/

Up-regulated or higher (100):
A4GNT, ADA, ADAM28, AGR2, AKR1B10, AKR7A3, AKR7L, AMACR, ANKRD22, ANXA10, ATP4A, ATP4B, B3GNT3, B4GALNT3, BAIAP2L1, BARX1, C9orf152, CA2, CA9, CAPN13, CAPN8, CAPN9, CCKAR, CCKBR, CHIA,
CLDN18, CLIC6, COL2A1, CTSE, CXCL17, CYP2S1, CYSTM1, DAZ1, DUOXA2, EPN3, ESRRG, FER1L6, FMO5, FOXA2, FOXA3, FOXQ1, FRMD1, GALE, GATA5, GBGT1, GCNT4, GHRL, GKN1, GKN2, GPER1,
GPRC5C, KCNE2, KRTCAP3, LGALS9C, LIPF, MCIDAS, MECOM, MUC1, MUC5AC, MUC6, MYH13, MYRF, NBPF12, OSBPL7, PALM3, PDILT, PGA3, PGA4, PGA5, PGC, PIK3C2G, PRR15L, PSCA, RASSF6, RFLNA,
RFX6, S100P, SLC26A9, SLC4A2, SLC5A5, SLC60A1, SLC9A2, SLC9A4, SMIM22, SULT1C2, TFF1, TFF2, TMED6, TMEM92, TOX3, TPCN2, TRIM50, TRIM73, TRIM74, VILL, VSIG1, VSIG2, VWA2, XYLT2, ZFPM1
